Organism: Homo sapiens
Source: UniBind robust binding sites (part 3 of 7)
Method: ChIP-seq peaks with a well-placed motif match, within 1000 bases of a transcription start site; from most of the collection's experiments

Genes with a site, most supported first, continued:
KIF18A, METTL15, ENSG00000255227, MPPED2, DCDC1, PAX6, ENSG00000285283, RCN1, ENSG00000278045, ENSG00000273908, ENSG00000276530, ENSG00000277119, QSER1, C11orf91, CD59, LMO2, NAT10, ABTB2, ELF5, ENSG00000255427, PDHX, APIP, ENSG00000255443, SLC1A2-AS1, SLC1A2,
PAMR1, TRIM44, LDLRAD3, COMMD9, RAG1, TRAF6, ENSG00000280331, RNU6-99P, LRRC4C, TTC17, AC087276.2, ENSG00000213697, ENSG00000254512, ENSG00000283483, C11orf96, AC087521.1, ACCS, ALX4, CD82, ENSG00000275725, TP53I11, PRDM11, LINC02716, AC044839.3, CRY2,
MAPK8IP1, PEX16, AMBRA1, ATG13, HARBI1, F2, MIR5582, CKAP5, LRP4-AS1, AC090589.2, AC090589.3, MIR6745, PACSIN3, DDB2, NR1H3, ENSG00000283338, MYBPC3, MIR4487, PTPMT1, FAM180B, C1QTNF4, MTCH2, AGBL2, ENSG00000254780, PTPRJ,
MIR3161, ENSG00000254728, ENSG00000288434, OR8H2, ENSG00000254722, APLNR, CNOT12, AP000781.1, SLC43A3, RTN4RL2, SLC43A1, MIR130AHG, YPEL4, CLP1, ZFP91, ENSG00000255073, GLYATL1, LOC100422398, ENSG00000288788, FAM111A, FAM111A-DT, LOC100422399, DTX4, ENSG00000254799, OR4D9,
OR4D7P, OSBP, STX3, ENSG00000255331, MS4A6A, CCDC86, AP000777.2, PTGDR2, TMEM109, TMEM109-DT, SLC15A3, CD5, ENSG00000279549, VWCE, TKFC, DDB1, ENSG00000279246, TMEM138, CYB561A3, TMEM216, ENSG00000279632, CPSF7, SDHAF2, ENSG00000256591, AP003559.1,
LOC101927495, RPLP0P2, FADS1, FADS3, RAB3IL1, FTH1, ENSG00000279491, LINC02733, INCENP, AP002793.1, EEF1DP8, SCGB2A1, SCGB1D2, ASRGL1, AP003306.2, AP003064.2, AHNAK, MIR6747, ROM1, EML3, B3GAT3, GANAB, INTS5, UBXN1, LRRN4CL,
HNRNPUL2, HNRNPUL2-BSCL2, POLR2G, TMEM179B, AP001160.3, MIR6514, WDR74, SLC3A2, CHRM1, PLAAT2, ATL3, RTN3, ZFTA, MARK2, NAA40, COX8A, ENSG00000256100, AP000721.2, MACROD1, STIP1, ENSG00000289486, FERMT3, DNAJC4, LOC114841035, BAD,
GPR137, CATSPERZ, TRMT112, CCDC88B, LINC02724, AP005273.2, SLC22A11, NRXN2, SF1, ENSG00000269038, MAP4K2, CDC42BPG, MIR192, MIR194-2, ATG2A, GPHA2, MAJIN, BATF2, CDCA5, TM7SF2, AP003068.1, SPDYC, CAPN1, CAPN1-AS1, ENSG00000290057,
ENSG00000278050, ENSG00000278144, MIR612, FAUP4, ENSG00000289259, ENSG00000279243, AP000769.6, SCYL1, ENSG00000290026, MAP3K11, PCNX3, MIR4690, SIPA1, KAT5, AP5B1, SNX32, MUS81, EFEMP2, FOSL1, CATSPER1, SF3B2, PACS1, AP006287.2, ENSG00000254762, YIF1A,
TMEM151A, AP001107.3, ENSG00000289560, B4GAT1, B4GAT1-DT, SLC29A2, AP001107.5, BBS1, ZDHHC24, ACTN3, CCS, CCDC87, RNU4-39P, RBM14, RBM14-RBM4, RBM4, RBM4B, RCE1, LRFN4, PC, C11orf86, SYT12, ANKRD13D, SSH3, AP001885.2,
AP003419.3, RAD9A, PPP1CA, RPS6KB2, PTPRCAP, CORO1B, TMEM134, PITPNM1, NDUFV1, NDUFV1-DT, ENSG00000231793, NUDT8, ACY3, ALDH3B2, FAM86C2P, ALDH3B1, MIR6753, KMT5B, C11orf24, LOC105369363, LRP5, AP003096.1, TESMIN, IGHMBP2, MRPL21,
MRGPRD, TPCN2, MYEOV, ENSG00000255606, CCND1, FADD, PPFIA1, ENSG00000289074, CTTN, ENSG00000246889, SHANK2, DHCR7, DHCR7-DT, KRTAP5-7, ENSG00000255296, IL18BP, NUMA1-AS1, RPEP6, FOLR1, ENSG00000228286, MIR139, PDE2A-AS1, ENSG00000256007, ARAP1, ATG16L2,
ENSG00000285693, P2RY2, LOC124902709, P2RY6, ARHGEF17, ARHGEF17-AS1, RELT, PLEKHB1, AP002993.1, ENSG00000199975, PAAF1, UCP3, C2CD3, PPME1, LOC124902824, AP001372.1, KCNE3, ENSG00000255444, POLD3, NEU3, ENSG00000255136, TPBGL, AP001972.1, AP001972.2, ENSG00000279117,
MOGAT2, WNT11, THAP12, GVQW3, EMSY, EMSY-DT, TSKU, TSKU-AS1, ACER3, CAPN5, AQP11, CLNS1A, ENSG00000254985, RSF1, ALG8, KCTD21-AS1, AP003086.1, GAB2, LINC02720, MIR4300HG, DDIAS, AP000873.4, CCDC90B, ENSG00000255234, TMEM126A,
CREBZF, CCDC83, ENSG00000279742, ENSG00000254479, AP003059.2, FZD4, TMEM135, RAB38, CTSC, LOC101929174, ENSG00000261645, FAT3, SLC36A4, CEP295, PANX1, FUT4, AMOTL1, CWC15, KDM4D, LOC100420801, SRSF8, ENDOD1, ENSG00000245552, MTMR2, MIR1260B,
CCDC82, JRKL, ARHGAP42, ARHGAP42-AS1, CEP126, CFAP300, RPL21P96, DYNC2H1, CARD18, LOC100422300, ALKBH8, ELMOD1, SLC35F2, RAB39A, ACAT1, AP002433.1, C11orf65, POGLUT3, DDX10, AP003027.1, ENSG00000255210, FDX1, LAYN, ENSG00000254949, RNA5SP351,
RNU6-893P, PIH1D2, NKAPD1, RPS6P16, DRD2, CLDN25, LOC390251, ENSG00000256167, AP003170.3, RNU6-1107P, HTR3A, ZBTB16, ENSG00000289230, NNMT, CADM1, AP003174.1, ENSG00000256717, ENSG00000279771, BUD13, BUD13-DT, APOA4, APOC3, ENSG00000235910, SIK3, AP000936.1,
PAFAH1B2, ENSG00000254678, SIDT2, TAGLN, LOC105369515, TMPRSS4, SMIM35, SCN4B, MPZL3, CD3G, ATP5MG, AP001267.1, ENSG00000285827, AP001267.4, AP001267.2, TMEM25, TTC36-AS1, IFT46, RNU6-1157P, PHLDB1, RNU6-376P, AP004609.3, RPS25, TRAPPC4, ENSG00000283704,
VPS11, LOC124902769, HMBS, HINFP, ABCG4, NLRX1, CBL, MCAM, C1QTNF5, USP2, USP2-AS1, ENSG00000289553, NECTIN1, ENSG00000254854, TLCD5, ARHGEF12, GRIK4, ENSG00000271022, JHY, HSPA8, AP000926.2, GRAMD1B, VWA5A, OR8B8, SPA17,
SIAE, NRGN, ENSG00000255045, ESAM, ESAM-AS1, SLC37A2, TMEM218, ENSG00000289631, PKNOX2-DT, LOC403312, CHEK1, ENSG00000288907, AP000821.1, AP001893.1, RPUSD4, SIRAL1, RN7SL351P, TIRAP, DCPS, TIRAP-AS1, ST3GAL4, ENSG00000289398, ETS1, MIR6090, FLI1,
KCNJ5, TMEM45B, ENSG00000287426, NFRKB, ELOBP2, ENSG00000255535, APLP2, ADAMTS15, ENSG00000279711, LINC02731, ENSG00000254616, ENSG00000256263, IQSEC3, SLC6A12-AS1, SLC6A12, LOC102723544, NINJ2-AS1, WNK1, AC004765.1, RAD52, ERC1, AC004803.1, FBXL14, CACNA2D4, AC005342.2,
ENSG00000256837, ENSG00000256030, TEAD4, AC125807.2, TSPAN9, AC005912.2, ENSG00000291189, THCAT155, PARP11, CCND2-AS1, ENSG00000290063, RPS15P7, DYRK4, LINC02443, CD9, TNFRSF1A, SCNN1A, LTBR, NCAPD2, MRPL51, GAPDH, IFFO1, NOP2, SCARNA11, ACRBP,
ZNF384, ENSG00000289303, PIANP, CDCA3, C12orf57, RNU7-1, U47924.2, U47924.1, EMG1, PHB2, ENSG00000290146, C1S, ENSG00000257078, C1RL, C1RL-AS1, RBP5, CLSTN3, PEX5, AC018653.1, CLEC4C, NANOGNB, NANOG, SLC2A14, ENSG00000290484, ENSG00000176654,
SLC2A3, ENSG00000255581, FAM86FP, AC092745.5, AICDA, ENSG00000256004, PHC1, AC006581.2, ENSG00000256937, ENSG00000256720, ENSG00000214826, LOC374443, CLEC9A, ENSG00000256803, ENSG00000255734, EIF2S3B, MAGOHB, ETV6, BCL2L14, CDKN1B, AC008115.1, DDX47, GPRC5A, MIR614, HEBP1,
FAM234B, EMP1, GRIN2B, PLBD1, ENSG00000214772, EPS8, STRAP, AEBP2, ENSG00000255910, TCP1P3, PDE3A, ELOCP31, LDHB, ENSG00000285854, ABCC9, ST8SIA1, C2CD5, ENSG00000250166, LINC02955, LINC00477, ENSG00000256852, BCAT1, ENSG00000255921, BRI3P2, AC092794.1,
KRAS, ENSG00000279173, ENSG00000255725, RASSF8, RASSF8-AS1, AC022509.3, AC022509.4, ENSG00000288532, ENSG00000255968, ENSG00000256640, ITPR2, INTS13, FGFR1OP2, TM7SF3, MED21, BMAL2, SMCO2, BMAL2-AS1, PPFIBP1, MRPS35, ENSG00000256377, PTHLH, CCDC91, AC022364.1, ENSG00000244712,
AC009318.4, ENSG00000257599, LINC00941, AC010198.1, DDX11, DDX11-AS1, ENSG00000270766, RPL13AP22, ENSG00000256176, SINHCAF, FLJ13224, LOC100422622, DENND5B, DENND5B-AS1, RNU5F-4P, RPL31P50, ETFBKMT, ENSG00000252204, RESF1, ENSG00000255760, ENSG00000257852, BICD1, BICD1-AS1, AC026356.2, AC084824.3,
ENSG00000244743, PKP2, SYT10, DUX4L27, LINC02963, RNA5SP359, LINC02406, KIF21A, SLC2A13, CNTN1, AC090630.1, GXYLT1, YAF2, PPHLN1, ENSG00000257674, ENSG00000257225, PRICKLE1, ENSG00000257687, AC012038.1, ADAMTS20, AC025253.2, NELL2, LOC100419293, ENSG00000289229, SLC38A2-AS1,
LOC124902923, AMIGO2, PCED1B, AC008083.3, AC008083.2, ENSG00000257906, RPAP3, ENSG00000257433, ENSG00000280054, AC004241.2, AC004241.4, AC004466.1, AC004466.2, AC121338.1, VDR, AC121338.2, ENSG00000257985, AC004801.5, SENP1, PFKM, ASB8, ENSG00000257848, CCDC184, ENSG00000258273, ENSG00000197376,
LALBA, SNORA2A, KANSL2, CCNT1, AC117498.1, MIR4701, ENSG00000271547, DDX23, RND1, RPL32P27, DRC2, FKBP11, WNT1, DDN-AS1, DDN, ENSG00000288710, DHH, TUBA1A, ENSG00000258101, PRPH, SPATS2, ENSG00000257954, KCNH3, AC020612.4, RNU6-834P,
ENSG00000258284, FAM186B, PRPF40B, FMNL3, ENSG00000257730, NCKAP5L, BCDIN3D, LINC02395, FAIM2, AQP2, AC025154.1, AQP5-AS1, ASIC1, GPD1, CERS5, AC008147.2, LIMA1, ENSG00000257531, LARP4, DIP2B, RNU6-769P, ENSG00000271490, HIGD1C, AC008121.3, RNU6-1273P,
LETMD1, ENSG00000257246, RNU6-199P, TFCP2, AC139768.1, SMAGP, BIN2, CELA1, SLC4A8-AS1, FIGNL2-DT, FIGNL2, ANKRD33, LOC102724178, NR4A1, ATG101, SMIM41, KRT80, ENSG00000257649, AC121757.1, KRT89P, KRT84, KRT75, KRT72, KRT73-AS1, KRT3,
KRT79, AC068888.2, IGFBP6, CSAD, ZNF740, SLC61A1, MYG1, MYG1-AS1, SP7, SP1, PRR13, ENSG00000257379, ENSG00000273658, PCBP2-OT1, NPFF, ATF7, ATF7-NPFF, CALCOCO1, ENSG00000277994, ENSG00000251151, HOXC-AS1, HOXC6, HOXC4, ENSG00000250654, LINC03234,
LOC100240735, FLJ12825, ENSG00000250432, LINC02381, AC023794.6, SMUG1, AC078778.1, COPZ1, ZNF385A, AC079313.2, ITGA5, GTSF1, OR10AE3P, PSMB3P1, TMT1B, ITGA7, CD63-AS1, ENSG00000257384, GDF11, ENSG00000257390, DNAJC14, TMEM198B, MMP19, PYM1, DGKA,
SUOX, IKZF4, RPL41, ZC3H10, MYL6B, RNF41, COQ10A, AC073896.3, PAN2, STAT2, TIMELESS, GLS2, ENSG00000285528, ENSG00000257576, RBMS2, BAZ2A, PTGES3, NACA, HSD17B6, PRIM1, ENSG00000273536, TAC3, NAB2, MIR1228, SHMT2,
AC137834.2, COXFA4L2, ENSG00000258830, INHBE, GLI1, LOC124902947, ARHGAP9, MARS1, MBD6, DCTN2, KIF5A, DTX3, SLC26A10P, ENSG00000242990, OS9, AGAP2-AS1, CDK4, MARCHF9, METTL1, AVIL, LINC03235, LINC02403, LRIG3, LRIG3-DT, LOC100996696,
AC087883.2, TAFA2, USP15, MIR6125, MIRLET7IHG, AC048341.2, RNU1-83P, ENSG00000250517, LOC100506911, AC084357.2, ENSG00000255642, RXYLT1-AS1, ENSG00000255780, KICS2, ENSG00000243024, C12orf56, LOC100420899, TBK1, AC135279.4, RASSF3, RASSF3-AS1, AC078962.1, AC078962.3, ENSG00000280181, TBC1D30,
GNS, ENSG00000288591, LOC124902953, AC026124.2, KRT18P60, HMGA2, HMGA2-AS1, RPL21P18, RNA5SP362, ENSG00000225422, HELB, GGTA2P, AC008033.3, ENSG00000256917, ENSG00000234925, NUP107, LOC100507250, SLC35E3, ENSG00000256678, ENSG00000289595, MDM2, AC020656.2, RPS26P45, FRS2, KCNMB4,
TSPAN8, LGR5, ZFC3H1, THAP2, TPH2, ENSG00000236333, LINC02882, ENSG00000257364, AC073525.1, GLIPR1L1, AC121761.2, ENSG00000258304, RNU6-1271P, ENSG00000258090, E2F7, PAWR, ENSG00000258048, ENSG00000258044, RNA5SP363, PPFIA2, METTL25, CCDC59, TMTC2, AC091214.1, KITLG,
LOC105369885, LOC105369887, AC024909.1, AC010201.3, GALNT4, ENSG00000270344, AC009522.1, ENSG00000258290, ENSG00000258224, PLEKHG7, LOC105369908, NUDT4, ENSG00000257252, CRADD-AS1, ENSG00000257360, PLXNC1, AC073655.3, CEP83, CEP83-DT, ENSG00000258357, NDUFA12, NR2C1, LOC100287148, METAP2, PGAM1P5,
RNU6-247P, AMDHD1, CCDC38, HAL, ENSG00000257878, LTA4H, ELK3, RNU4-24P, ENSG00000257169, CDK17, AC007656.2, RMST, PAFAH1B2P2, AC008055.2, SLC9A7P1, TMPO, TMPO-AS1, SLC25A3, SNORA53, APAF1, IKBIP, ANKS1B, AC078916.1, RN7SL176P, ACTR6,
ENSG00000257489, GOLGA2P5, SCYL2, DEPDC4, GAS2L3, ARL1, RNA5SP367, CHPT1, AC010205.1, ENSG00000258230, RNU6-172P, ENSG00000258153, DRAM1, LINC00485, PAH, C12orf42, ENSG00000257415, LINC02401, AC025265.3, HSP90B1, TTC41P, MIR3652, UQCC6, TDG, ENSG00000288744,
NFYB, ENSG00000257193, TXNRD1, EID3, ALDH1L2, WASHC4, APPL2, AC078874.1, C12orf75, NUAK1, CKAP4, POLR3B, RFX4, AC079385.3, RIC8B, ENSG00000257545, TMEM263, TMEM263-DT, CRY1, AC078929.1, LOC124900324, ABTB3, PRDM4, AC126177.3, ENSG00000258072,
LINC01498, AC008119.1, ISCU, ENSG00000257221, SELPLG, SVOP, ENSG00000279630, USP30, UNG, KCTD10, UBE3B, FAM222A, FAM222A-AS1, TRPV4, MIR4497, TCHP, C12orf76, ATP2A2, ENSG00000289311, ANAPC7, ARPC3, RPL31P49, GPN3, FAM216A, TCTN1,
RN7SL387P, PPP1CC, ENSG00000279925, ENSG00000241286, VHRT, CUX2, PHETA1, LINC02356, LOC124903094, ATXN2, ATXN2-AS, ENSG00000258359, ENSG00000257767, ALDH2, MIR6761, MAPKAPK5, MAPKAPK5-AS1, ENSG00000292259, ERP29, TMEM116, AC073575.2, NAA25, TRAFD1, HECTD4, RPL6,
PTPN11, RPH3A, OAS3, AC004551.1, DTX1, DRC10, TPCN1, SLC8B1, SDSL, LHX5, ENSG00000257935, TBX5, TBX5-AS1, TBX3-AS1, AC012157.2, MED13L, MIR4472-2, ENSG00000258018, LINC00173, SPRING1, LOC100506551, AC026368.1, FBXO21, ENSG00000257465, KSR2,
AC131159.1, PEBP1, TAOK3, SRRM4, LOC105370024, HSPB8, HSPB8-AS1, ENSG00000213144, LINC00934, TMEM233, PRKAB1-AS1, PRKAB1, CIT, RPL35AP30, RAB35, RAB35-AS1, MIR4498, GCN1, AC004263.2, AC004263.1, RPS20P31, PXN, ENSG00000123009, SIRT4, PLA2G1B,
AC003982.1, TRIAP1, GATC, RPL31P52, DYNLL1, SRSF9, NRAV, AC063943.1, ENSG00000241030, COQ5, POP5, RPL11P5, MLEC, AC069234.5, AC069234.1, ENSG00000213137, ENSG00000231313, ENSG00000244585, HNF1A, HNF1A-AS1, C12orf43, OASL, ENSG00000256963, LOC124900320, ENSG00000223538,
P2RX7, AC069209.1, RNF34, KDM2B, ENSG00000256742, RNU6-1004P, ORAI1, ENSG00000286586, AC084018.1, AC084018.2, SETD1B, LINC01089, TIALD, HPD, AC069503.3, AC069503.1, LRRC43, DIABLO, LOC128125816, RPL21P1, ENSG00000257097, CLIP1, ENSG00000289831, AC127002.2, RSRC2,
KNTC1, ENSG00000255972, HCAR1, CCDC62, HIP1R, AC027290.1, VPS37B, ABCB9, OGFOD2, ENSG00000256028, ARL6IP4, PITPNM2, MPHOSPH9, MTRFR, CDK2AP1, SBNO1, SBNO1-AS1, MIR8072, KMT5A, SNRNP35, AC145423.2, AC145423.3, RILPL1, TMED2, SNORA9B,
DDX55, EIF2B1, TCTN2, RPL27P12, DNAH10, AC068790.2, AC068790.5, CCDC92, AC068790.6, MIR6880, LOC105370047, ENSG00000280354, ENSG00000279334, NCOR2, ENSG00000280097, ENSG00000279931, LOC124903045, AC073593.2, SCARB1, UBC, RPL22P19, DHX37, BRI3BP, TOMM6P1, AACS,
ENSG00000280117, AC122688.5, LINC02372, LOC105370061, ENSG00000257021, AC025160.1, ENSG00000256971, AC061709.2, AC023595.1, SLC15A4, TMEM132D-AS1, ENSG00000280196, LINC02418, ENSG00000256906, RIMBP2, STX2, RAN, ENSG00000279581, ENSG00000256151, ENSG00000256810, ENSG00000279746, AC073578.5, ENSG00000279388, ENSG00000256209, ENSG00000279455,
ENSG00000279153, SFSWAP, ENSG00000255933, ENSG00000279283, EP400, EP400P1, ENSG00000256804, AC138466.1, LINC02361, GALNT9, ENSG00000255916, ENSG00000280150, AC079031.1, MIR6763, AC131212.1, PXMP2, POLE, ENSG00000256632, PGAM5, RNA5SP379, GOLGA3, RPS11P5, ZNF605, ZNF26, ZNF84,
ZNF84-DT, ENSG00000279817, ZNF140, ZNF268, ENSG00000255919, CNN2P12, ENSG00000242756, ENSG00000235500, TUBA3C, TUBA3C-DT, ENSG00000121388, ENSG00000215349, ENSG00000238132, MPHOSPH8, ZMYM5, AL355001.2, GJA3, GJB2, ENSG00000279065, ENSG00000233851, SKA3, MRPL57, MIPEPP3, LOC101928764, H2BP6,
FGF9, ENSG00000289860, ENSG00000230535, ENSG00000234685, ENSG00000262619, ENSG00000289217, TNFRSF19, SPATA13, ENSG00000273167, MIR2276, ENSG00000234627, AL391560.2, CPAP, RPL34P27, LSP1P1, ENSG00000276958, NUP58, AL590787.1, ELOBP1, ATP8A2, RNF6, AL138966.2, AL159978.1, GSX1, LINC00543,
CDX2, ENSG00000261485, POMP, ENSG00000289569, ENSG00000233588, MTUS2, ENSG00000122043, LINC00365, LINC00426, ENSG00000225039, FRY, ENSG00000229715, BRCA2, ZAR1L, N4BP2L1, N4BP2L2, STARD13, NBEA, MAB21L1, DCLK1, SOHLH2, CCDC169, CCDC169-SOHLH2, SPART-AS1, SPART,
CCNA1, RFXAP, SMAD9, ALG5, EXOSC8, FREM2, LHFPL6, COG6, ENSG00000230710, MRPS31, ENSG00000229473, KBTBD6, KBTBD6-DT, KBTBD7, MTRF1, RGCC, AKAP11, TNFSF11, ENOX1, AL162713.2, CCDC122, LACC1, ENSG00000277831, TSC22D1, ENSG00000225727,
TSC22D1-AS1, NUFIP1, GPALPP1, GTF2F2, RN7SKP4, ENSG00000277358, TPT1, AL138963.4, SLC25A30, ENSG00000251015, COG3, ENSG00000251106, RUBCNL, LINC01198, ESD, HTR2A-AS1, SUCLA2-AS1, NUDT15, MED4, PPP1R26P1, ENSG00000177197, RCBTB1, ENSG00000176882, EBPL, KPNA3,
AL136301.1, CTAGE10P, RNY4P30, SPRYD7, TRIM13, MIR3613, KCNRG, ENSG00000275559, ENSG00000276089, AL137060.3, ST13P4, ENSG00000186047, GUCY1B2, SERPINE3, RPS4XP16, TMEM272, ENSG00000285444, ATP7B, LOC101929657, ENSG00000285323, CKAP2, CKAP2-DT, ENSG00000250299, ENSG00000273784, SUGT1,
SUGT1-DT, PCDH8, AL445288.1, RNA5SP30, CTAGE16P, RNY4P29, TDRD3, SQSTM1P1, ENSG00000232380, DACH1, BORA, MZT1, PSMD10P3, LMO7, LMO7-AS1, CLN5, AC001226.1, ENSG00000225579, EDNRB, OBI1-AS1, POU4F1, OBI1, RBM26, RBM26-AS1, NDFIP2,
NDFIP2-AS1, ENSG00000226683, ENSG00000231222, SLITRK1, LINC00397, ENSG00000225530, MIR622, ENSG00000214178, MIR17HG, GPC5, GPC6, AL354811.1, GPR180, CLDN10, DNAJC3, DNAJC3-DT, RAP2A, AL442067.3, IPO5, FARP1, STK24, ENSG00000224418, CALM2P4, UBAC2, UBAC2-AS1,
ENSG00000218502, ENSG00000290577, TM9SF2, ENSG00000280734, ENSG00000203441, AL137139.2, RPL15P18, TMTC4, TPP2, TEX30, BIVM, BIVM-ERCC5, ERCC5, NALF1, AL355810.1, ENSG00000279237, COL4A2, COL4A1, COL4A2-AS1, RAB20, CARS2, PARP1P1, ARHGEF7-AS2, AL353704.1, SALL4P4,
TEX29, LINC00354, SOX1-OT, AL139384.2, MCF2L, F7, F10-AS2, PROZ, PCID2, CUL4A, MIR8075, ADPRHL1, DCUN1D2, SLC9D1, TMEM255B, BX072579.1, ENSG00000257558, LOC100422528, SSBP3P5, LOC100421751, OR11H4, AL355075.6, PARP2, AL355075.4, RPPH1,
OSGEP, APEX1, PNP, ANG, RNASE4, ENSG00000259171, RNASE1, SLC39A2, LOC101929718, ARHGEF40, ZNF219, LINC00641, HNRNPC, SUPT16H, LOC107984643, RN7SL650P, METTL3, ENSG00000256737, TRAV8-4, TRAJ57, TRAJ56, TRAJ35, LOC124900351, SLC7A7, PRMT5,
PRMT5-DT, ENSG00000280129, PSMB5, CDH24, LOC105370705, SLC7A8, RNF212B, ENSG00000270433, ENSG00000290642, BCL2L2, PPP1R3E, BCL2L2-PABPN1, ENSG00000289973, ZFHX2, JPH4, BRD7P1, DHRS4L1, PCK2, RNF31, PSME2, ENSG00000259529, IRF9, CHMP4A, ENSG00000254692, MDP1,
ENSG00000260669, GMPR2, NEDD8, NEDD8-MDP1, TINF2, ENSG00000289979, RABGGTA, AL096870.6, AL096870.8, DHRS1, NOP9, RIPK3, NYNRIN, CBLN3, SDR39U1, ENSG00000258744, STXBP6, EIF4A1P12, FOXG1, LINC01551, ENSG00000257126, AL133372.2, COCH, MIR624, ENSG00000258968,
AP4S1, STRN3, RNU6-541P, ENSG00000258474, ARHGAP5, ENSG00000258655, SPTSSA, RPL23AP71, ENSG00000240463, SNX6, BAZ1A, PRORP, ENSG00000258790, RPL9P3, RPLP0P3, NFKBIA, INSM2, MBIP, AL132857.1, ENSG00000253563, ENSG00000257520, NKX2-8, PAX9, SLC25A21, SLC25A21-AS1,
SEC23A-AS1, GEMIN2, PNN, MIA2, MIA2-AS1, ENSG00000258636, ENSG00000289436, ENSG00000258828, KLHL28, TOGARAM1, LRR1, RPS29, AL139099.1, ENSG00000259155, POLE2, NEMF, RN7SL2, AL627171.1, ENSG00000282885, ARF6, L2HGDH, DMAC2L, AL359397.2, CDKL1, AL359397.1,
NIN, ABHD12B, RTRAF, NID2, TXNDC16, GPR137C, AL133453.1, FERMT2, AL352979.4, AL365295.1, BMP4, CDKN3, CNIH1, SAMD4A, SOCS4, WDHD1, AL158801.3, ATG14, PELI2, AL138995.1, OTX2, ENSG00000258592, AP5M1, EXOC5, AL355834.2,
ARMH4, ACTR10, TOMM20L, ENSG00000258658, DACT1, ENSG00000258996, PCNX4, PCNX4-DT, PPM1A, ENSG00000258427, AL049874.3, ENSG00000258485, HIF1A, ENSG00000258777, ENSG00000258964, PPP2R5E, ENSG00000261242, RNU6-1162P, WDR89, AL161756.1, MTHFD1, ENSG00000234911, ENSG00000259010, PLEKHG3, ENSG00000289290,
SPTB, ENSG00000288779, RAB15, ENSG00000259078, FUT8, ENSG00000276116, AL359232.1, TMEM229B, PIGH, LOC100419668, ARG2, RNA5SP386, VTI1B, RDH11, ZFYVE26, RAD51B, RN7SL108P, ENSG00000258477, AL121820.2, RNU6-921P, LOC107984709, ENSG00000289626, ENSG00000258531, ACTN1-DT, DCAF5,
GALNT16, AL359317.1, SLC39A9, SUSD6, SRSF5, MAP3K9-DT, SNORD56B, DPF3, DCAF4, ENSG00000176043, ZFYVE1, RBM25, ENSG00000258813, LOC100422493, ENSG00000258376, AC005280.1, AC005280.2, ENSG00000285006, ACOT2, ACOT6, AC006146.1, PNMA1, MIDEAS, MIR4505, PTGR2,
ENSG00000258653, ENTPD5, ALDH6A1, LIN52, ENSG00000177776, LTBP2, ENSG00000222604, RPS6KL1, PGF, EIF2B2, ACYP1, ZC2HC1C, NEK9, AL049780.2, ENSG00000119660, FLVCR2, TTLL5, ERG28, TGFB3, GPATCH2L, AC016526.4, ANGEL1, ENSG00000288762, ENSG00000243225, AC007686.4,
LINC02288, AC007375.3, POMT2, GSTZ1, ISM2, ALKBH1, SLIRP, LOC105370586, TSHR, ENSG00000284959, AL136040.2, GTF2A1, STON2, ENSG00000258718, ENSG00000259035, PTPN21, ZC3H14, TTC8, FOXN3-AS2, ENSG00000259050, TDP1, PSMC1, ENSG00000275198, LINC00642, AL096869.3,
RPS6KA5, GPR68, AL135818.2, AL135818.3, CCDC88C, ENSG00000259020, CPSF2, NDUFB1, AL133240.1, SLC24A4, GOLGA5, LYSET, ENSG00000259066, RPL18AP1, ENSG00000241499, OTUB2, IFI27L2, GSC, ENSG00000285205, DICER1, DICER1-AS1, GLRX5, SNHG10, SCARNA13, AL133467.2,
TCL1B, BDKRB2, ENSG00000258691, AK7, PAPOLA, ENSG00000260806, AL137786.3, VRK1, RNU6-91P, CCDC85C, RNU1-47P, EVL, AL133368.2, YY1, RN7SL523P, BEGAIN, MEG3, ENSG00000225746, ENSG00000276225, SNORD114-31, SNORD114-30, MIR1193, MIR541, ENSG00000223403, LOC105370670,
AL049836.1, PPP2R5C, ENSG00000289049, MOK, CINP, TECPR2, RNU6-244P, ENSG00000289862, AMN, CDC42BPB, EXOC3L4, ENSG00000270705, AL161669.3, EIF5, ENSG00000291313, SNORA28, RPSAP5, MARK3, RPL10AP1, BAG5, COA8, ENSG00000256500, RNU4-68P, KLC1, AL049840.4,
AL049840.3, XRCC3, ZFYVE21, ENSG00000270591, PPP1R13B, PPP1R13B-DT, ATP5MJ, ASPG, KIF26A, ENSG00000258748, AL512357.2, AL583722.4, ADSS1, SIVA1, AKT1, CLBA1, CDCA4, JAG2, NUDT14, ENSG00000257622, ENSG00000279495, TEX22, AL928654.2, CRIP2, TEDC1,
ENSG00000230157, IGHD6-19, IGHD1-20, IGHD6-13, IGHD1-14, IGHV6-1, RPS8P1, IGHVII-33-1, ENSG00000228966, IGHVII-49-1, IGHV7-56, IGHVIII-76-1, ENSG00000258628, CHEK2P2, AC026495.2, ENSG00000259098, NIPA1, NIPA2, CYFIP1, GOLGA6L2, AC087463.1, AC090983.1, ENSG00000224078, SNORD116-3, SNORD115-15,
SNORD115-21, SNORD115-40, SNORD115-41, SNORD115-43, UBE3A, MIR4715, ATP10A, GABRB3, GABRA5, LOC100420466, ENSG00000258624, ENSG00000290879, GOLGA6L7, ENSG00000270301, APBA2, AC174469.1, ENSG00000260174, WHAMMP4, ENSG00000290886, ENSG00000103832, ENSG00000259845, RNU6-466P, MTMR10, ENSG00000259720, LINC02352,
LINC03034, KLF13, OTUD7A, CHRNA7, SCG5, AC123768.5, FMN1, LOC105370759, SLC12A6, NOP10, NUTM1, LPCAT4, GOLGA8B, ENSG00000252425, ACTC1, GJD2-DT, TUBAP11, ZNF770, ENSG00000259397, ENSG00000288808, AC078909.2, RASGRP1, ENSG00000259580, SRP14, SRP14-DT,
ENSG00000259409, BMF, BUB1B, ENSG00000259288, AC020658.4, ENSG00000279537, ANKRD63, AC020658.5, PLCB2, RPLP0P10, AC020658.2, INAFM2, RNA5SP392, KNSTRN, AC013356.3, CHST14, AC091045.1, RPUSD2, RN7SL376P, AC022405.1, RAD51, RAD51-AS1, PPP1R14D, SPINT1, SPINT1-AS1,
RHOV, CHAC1, LOC105376713, AC020661.2, INO80, EXD1, CHP1, OIP5-AS1, NDUFAF1, RPAP1, TYRO3, ENSG00000259838, AC073657.1, MAPKBP1, RNA5SP393, SPTBN5, LOC105370792, EHD4, PLA2G4E-AS1, PLA2G4D, PLA2G4F, CAPN3, HAUS2, LRRC57, ENSG00000285942,
AC018362.2, ENSG00000246283, AC090510.4, TTBK2, UBR1, ENSG00000281269, CCNDBP1, AC068724.1, LOC124903478, EPB42, TGM5, AC009852.1, TP53BP1, ENSG00000284772, CATSPER2, ENSG00000224677, PDIA3, CATSPER2P1, ELL3, SERF2, MFAP1, WDR76, GOLM2, ENSG00000289277, AC090519.2,
AC025430.1, EIF3J-DT, SPG11, B2M, PATL2, TRIM69, ENSG00000259742, TERB2, SORD, DUOX1, SHF, AC051619.7, AC051619.8, ENSG00000259338, LOC124900370, ENSG00000279014, SLC28A2, SLC28A2-AS1, AC051619.11, RNU6-953P, GATM, AC025580.3, COXFA4L3, ENSG00000259354, BLOC1S6,
ENSG00000260170, AC090527.3, SQOR, SEMA6D, SLC12A1, MYEF2, CTXN2, DUT, DUT-AS1, FBN1, FBN1-DT, CEP152, ENSG00000259700, SECISBP2L, AC013452.2, MIR4716, AHCYP7, ENSG00000242737, TRPM7, LOC128092252, AC073964.1, TIPE3, AC020891.3, AC020891.1, ENSG00000259241,
LYSMD2, TMOD2, MAPK6, LEO1, MAPK6-DT, AC090970.1, RPS13P8, AC023906.3, GNB5, ENSG00000259577, ENSG00000231169, ATOSA, ENSG00000287500, LOC101928499, AC018926.3, DNAAF4, DNAAF4-CCPG1, PYGO1, ENSG00000285805, ENSG00000230183, ENSG00000261333, RFX7, ENSG00000261072, AC090517.2, ZNF280D,
LINC03065, CGNL1, RPS13P7, ENSG00000240934, ADAM10, ENSG00000286897, LOC100289091, MINDY2, MINDY2-DT, ENSG00000241640, MIR2116, MYO1E, FAM81A, GTF2A2, AC009654.1, ENSG00000240163, ICE2, RORA-AS1, RORA, AC009560.1, AC009560.4, ENSG00000259564, ENSG00000289571, MIR6085, TLN2,
ENSG00000259370, LOC100287243, ENSG00000259498, APH1B, CA12, AC007950.2, FBXL22, HERC1, ENSG00000275785, SNX1, SNX22, PPIB, CSNK1G1, TRIP4, ZNF609, AC091231.1, ENSG00000243403, AC100830.2, RBPMS2, ANKDD1A, MTFMT, AC013553.3, PDCD7, PARP16, SNORA24B,
RNU5B-1, IGDCC4, DPP8, HACD3, AC011939.3, ENSG00000259924, DENND4A, SCARNA14, MIR4512, SNAPC5, SNORD18C, LETM1P1, MAP2K5, MAP2K5-DT, ENSG00000259512, SKOR1, ENSG00000261702, ENSG00000260109, CALML4, ENSG00000260602, FEM1B, ENSG00000260657, AC026992.1, PAQR5, PAQR5-DT,
ENSG00000245750, ENSG00000259215, ENSG00000259532, UACA, ENSG00000259452, ENSG00000235420, AC064799.2, RNU2-65P, MYO9A, SENP8, GRAMD2A, CELF6, ENSG00000273025, BBS4, HIGD2B, ADPGK, ADPGK-AS1, ENSG00000259650, MRPS15P1, LOXL1, LOXL1-AS1, STOML1, PML, ENSG00000287543, ISLR2,
AC023300.1, CYP11A1, ENSG00000261821, MIR6881, ENSG00000286696, ARID3B, EDC3, CYP1A1, MIR4513, ENSG00000261606, CPLX3, ULK3, SCAMP2, COX5A, RPP25, PPCDC, ENSG00000260483, ENSG00000260152, PRMT2IP, NIFKP4, ANP32BP1, AC105137.2, SIN3A, ENSG00000260235, AC105020.6,
SNX33, AC105020.1, CIMAP1C, UBE2Q2, FBXO22, ENSG00000260685, ETFA, SCAPER, RCN2, PSTPIP1, TSPAN3, ENSG00000230459, PEAK1, HMG20A, LOC105370906, LINGO1-AS2, ENSG00000290664, ENSG00000291296, ENSG00000260776, ENSG00000290665, DNAJA4, DNAJA4-DT, SKIC8, AC090607.5, CRABP1,
IREB2, HYKK, PSMA4, CHRNA5, AC027228.2, ENSG00000261303, ADAMTS7, CTSH, RASGRF1, TMED3, ST20, AC015871.4, ENSG00000288604, LOC100420205, ZFAND6, AC087761.1, CTXND1, ABHD17C, CEMIP, MIR4514, TLNRD1, ENSG00000277782, ENSG00000259461, IL16, AC023034.1,
MEX3B, RNU1-77P, ENSG00000285974, EFL1, SAXO2, ADAMTS7P1, ENSG00000290944, ENSG00000278202, GOLGA6L9, ENSG00000278013, ENSG00000279758, ENSG00000252690, WHAMM, HOMER2, C15orf40, ENSG00000260608, ENSG00000288850, AC022558.3, AC024270.2, BTBD1, MIR4515, TM6SF1, AC024270.5, BNC1, SH3GL3,
UBE2Q2P12, LOC102724135, ENSG00000230373, ENSG00000291260, ZSCAN2, ENSG00000176700, ENSG00000291159, WDR73, NMB, SEC11A, ZNF592, ENSG00000286505, RNU6-796P, ENSG00000291212, AC021739.2, NTRK3-AS1, NTRK3, MRPS11, MRPL46, LINC01586, ENSG00000259489, ENSG00000261549, ENSG00000260123, MIR6766, MIR9-3HG,
AC133637.2, MIR9-3, RHCG, WDR93, PEX11A, MESP2, ANPEP, MIR5009, RNU6-1111P, ARPIN, ARPIN-AP3S2, ZNF710, IDH2, SEMA4B, GDPGP1, CIB1, ENSG00000284626, NGRN, ENSG00000275674, AC091167.5, NIFKP5, ENSG00000214433, RN7SL736P, GABARAPL3, AC018946.1,
AC103739.1, AC103739.3, LINC01585, LOC105370969, FES, MAN2A2, HDDC3, SV2B, AC127520.1, ENSG00000260661, ENSG00000253954, AC106028.3, AC106028.4, ENSG00000289200, ENSG00000288872, ENSG00000258611, ENSG00000288991, MCTP2, MIR1469, SCDAL, ENSG00000259275, ENSG00000250825, ENSG00000251209, ARRDC4, ENSG00000259424,
IGF1R, ENSG00000259621, SYNM, TTC23, LRRC28, HSP90B2P, AC015660.3, ENSG00000259341, AC015660.5, LYSMD4, ENSG00000259363, DNM1P46, ADAMTS17, LINS1, ASB7, AC015712.1, GCAWKR, LRRK1, ALDH1A3-AS1, ENSG00000259755, AC019254.1, SELENOS, ENSG00000279970, PCSK6, ENSG00000289271,
ENSG00000259464, TARS3, OR4F6, ENSG00000260803, POLR3K, SNRNP25, RHBDF1, Z69720.1, HBZ, HBAP1, ENSG00000290038, HBQ1, LUC7L, FAM234A, MRPL28, PGAP6, RPL23AP5, NME4, AL023881.1, ENSG00000230428, RAB11FIP3, PIGQ, NHLRC4, RAB40C, MCRIP2,
WDR90, ENSG00000228201, RHOT2, RHBDL1, STUB1, STUB1-DT, Z97653.1, METRN, HAGHL, CCDC78, CIAO3, RPUSD1, CHTF18, AL023882.1, LMF1-AS1, LMF1, SOX8, CEROX1, AC009041.3, SSTR5, SSTR5-AS1, CACNA1H, ENSG00000259910, TPSG1, AC120498.10,
AC120498.2, UBE2I-AS1, ENSG00000219274, BAIAP3, UNKL, UQCC4, PERCC1, CCDC154, AL031600.3, ENSG00000260051, AL031600.2, CLCN7, ENSG00000219027, PTX4, TELO2, TMEM204, ENSG00000280062, CRAMP1, IFT140, ENSG00000261732, JPT2, ENSG00000278987, NME3, EME2, NUBP2

Transcription factor: WT1 (WT1 transcription factor)
